Artery - Tibial Female 70-79
Homo sapiens, Enrichr library GTEx Tissues V8 2023

Set type: genes expressed above or below average in a tissue or tissue sample
Resource: https://gtexportal.org/home/

Up-regulated or higher (100):
- C11orf96 (chromosome 11 open reading frame 96)
- SFRP2 (secreted frizzled related protein 2)
- KLHL26 (kelch like family member 26)
- KCNAB1 (potassium voltage-gated channel subfamily A regulatory beta subunit 1)
- ACTA2 (actin alpha 2, smooth muscle)
- AMIGO2 (adhesion molecule with Ig like domain 2)
- HTR1B (5-hydroxytryptamine receptor 1B)
- GPC6 (glypican 6)
- USP35 (ubiquitin specific peptidase 35)
- ACAN (aggrecan)
- CTAG1A (cancer/testis antigen 1A)
- SPOPL (speckle type BTB/POZ protein like)
- NTRK3 (neurotrophic receptor tyrosine kinase 3)
- FRY (FRY microtubule binding protein)
- GADD45A (growth arrest and DNA damage inducible alpha)
- CCDC3 (coiled-coil domain containing 3)
- MUSTN1 (musculoskeletal, embryonic nuclear protein 1)
- CSRP2 (cysteine and glycine rich protein 2)
- ANKRD37 (ankyrin repeat domain 37)
- SMURF1 (SMAD specific E3 ubiquitin protein ligase 1)
- PRDM16 (PR/SET domain 16)
- HDX (highly divergent homeobox)
- SMIM10 (small integral membrane protein 10)
- SHOX2 (SHOX homeobox 2)
- HAUS7 (HAUS augmin like complex subunit 7)
- STAC2 (SH3 and cysteine rich domain 2)
- DUXA (double homeobox A)
- P2RX1 (purinergic receptor P2X 1)
- COL14A1 (collagen type XIV alpha 1 chain)
- FOXC2 (forkhead box C2)
- AEBP2 (AE binding protein 2)
- ENOX2 (ecto-NOX disulfide-thiol exchanger 2)
- PPP1R3C (protein phosphatase 1 regulatory subunit 3C)
- UGGT2 (UDP-glucose glycoprotein glucosyltransferase 2)
- ROCK1 (Rho associated coiled-coil containing protein kinase 1)
- ATL3 (atlastin GTPase 3)
- ADARB1 (adenosine deaminase RNA specific B1)
- KIAA1671 (KIAA1671)
- RERGL (RERG like)
- NOTCH3 (notch receptor 3)
- ID2 (inhibitor of DNA binding 2)
- VPS13A (vacuolar protein sorting 13 homolog A)
- AEBP1 (AE binding protein 1)
- ACTN4 (actinin alpha 4)
- DACT3 (dishevelled binding antagonist of beta catenin 3)
- FHL5 (four and a half LIM domains 5)
- TMEM47 (transmembrane protein 47)
- BCAM (basal cell adhesion molecule (Lutheran blood group))
- RHOB (ras homolog family member B)
- COMP (cartilage oligomeric matrix protein)
- TASP1 (taspase 1)
- FOXL1 (forkhead box L1)
- PDE4C (phosphodiesterase 4C)
- JAK2 (Janus kinase 2)
- KCNE4 (potassium voltage-gated channel subfamily E regulatory subunit 4)
- ARHGEF39 (Rho guanine nucleotide exchange factor 39)
- RBPMS (RNA binding protein, mRNA processing factor)
- NTF3 (neurotrophin 3)
- CHSY3 (chondroitin sulfate synthase 3)
- PGF (placental growth factor)
- ADIRF (adipogenesis regulatory factor)
- FOXC1 (forkhead box C1)
- CSPG4 (chondroitin sulfate proteoglycan 4)
- DSTN (destrin, actin depolymerizing factor)
- TMEM181 (transmembrane protein 181)
- CRTAC1 (cartilage acidic protein 1)
- TBXA2R (thromboxane A2 receptor)
- COL18A1 (collagen type XVIII alpha 1 chain)
- PRKG1 (protein kinase cGMP-dependent 1)
- RNF180 (ring finger protein 180)
- JAG1 (jagged canonical Notch ligand 1)
- SYTL2 (synaptotagmin like 2)
- IGFBP7 (insulin like growth factor binding protein 7)
- PCDHB7 (protocadherin beta 7)
- ZFHX3 (zinc finger homeobox 3)
- HEY2 (hes related family bHLH transcription factor with YRPW motif 2)
- CPED1 (cadherin like and PC-esterase domain containing 1)
- ARHGEF17 (Rho guanine nucleotide exchange factor 17)
- PLS3 (plastin 3)
- DSTNP4 (DSTN pseudogene 4)
- MSRB3 (methionine sulfoxide reductase B3)
- SETBP1 (SET binding protein 1)
- WTIP (WT1 interacting protein)
- CDH6 (cadherin 6)
- SOST (sclerostin)
- TSC22D1 (TSC22 domain family member 1)
- CRLF1 (cytokine receptor like factor 1)
- TBX18 (T-box transcription factor 18)
- PCSK5 (proprotein convertase subtilisin/kexin type 5)
- USP17L23 (ubiquitin specific peptidase 17 like family member 23)
- RCAN2 (regulator of calcineurin 2)
- FZD1 (frizzled class receptor 1)
- MYO1D (myosin ID)
- MCAM (melanoma cell adhesion molecule)
- TRABD2B (TraB domain containing 2B)
- RASL12 (RAS like family 12)
- UBA2 (ubiquitin like modifier activating enzyme 2)
- SMAD7 (SMAD family member 7)
- ROR1 (ROR family WNT receptor 1)
- KCNA5 (potassium voltage-gated channel subfamily A member 5)
